# Stage 4 chronic kidney disease

Organism: Homo sapiens
Source: Human Phenotype Ontology gene annotations

A type of chronic kidney disease with severely reduced glomerular filtration rate (GFR 15-29 mL/min/1.73 m2).

Genes with this phenotype in their diseases (3):
- IFT140 (intraflagellar transport 140): Cranioectodermal dysplasia 5 (OMIM:621180, 1/1); polycystic kidney disease 9 (OMIM:621164, 1/64)
- PRPS1 (phosphoribosyl pyrophosphate synthetase 1): Mild phosphoribosylpyrophosphate synthetase superactivity (ORPHA:411536, occasional)
- UMOD (uromodulin): familial juvenile hyperuricemic nephropathy type 1 (OMIM:162000, 8/8)

Identifier: HP:0012626
Parent terms: is a Chronic kidney disease
